lacrimal duct obstruction
Xenopus laevis, Alliance of Genome Resources disease annotations

Interference with the secretion of tears by the lacrimal glands. Obstruction of the LACRIMAL SAC or NASOLACRIMAL DUCT causing acute or chronic inflammation of the lacrimal sac (DACRYOCYSTITIS). It is caused also in infants by failure of the nasolacrimal duct to open into the inferior meatus and occurs about the third week of life. In adults occlusion may occur spontaneously or after injury or nasal disease. (Newell, Ophthalmology: Principles and Concepts, 7th ed, p250)

Identifier: DOID:13929
Synonyms: blocked lacrimal canaliculus; IGSF3-RELATED CONDITION; lacrimal duct defect; Lacrimal Duct Obstructions; LCDD; NASOLACRIMAL DUCT OBSTRUCTION
Parent terms: is a lacrimal apparatus disease
Child terms with annotated genes: ADULT syndrome (2)
Evidence codes: IEA electronic annotation

Associated genes (2):
- igsf3.S (immunoglobulin superfamily member 3): implicated via orthology, IEA based on IGSF3 (Hsa)
- igsf3.L (immunoglobulin superfamily member 3 L homeolog): implicated via orthology, IEA based on IGSF3 (Hsa)

Further genes annotated to more specific terms (2):
tp63.S, tp63.L
